Organism: Homo sapiens
Source: Enrichr library lncHUB lncRNA Co-Expression
Set type: genes whose expression correlates most with the named gene across public RNA-seq samples
Resource: https://amp.pharm.mssm.edu/lnchub/

Genes (100):
ABCC4, ADI1, ADPRM, ADRB1, AMACR, ANO7, ARFGAP3, ARG2, ARHGAP6, AUH, BEND4, C1QTNF3-AMACR, CAB39L, CAMKK2, CHRM1, CHRNA2, COG3, COQ6, CPNE4, CREB3L4, CUX2, CYP39A1, DCXR, DHRS7, DMXL1,
ECI2, ENTPD5, EPHX2, ERGIC1, FAAH, FBXO25, FOLH1, GCAT, GLB1L2, GLYATL1, GOLM1, HOXB13, HPN, KLK3, KLK4, LRRC26, MESP1, MIPEP, MPC2, MTARC1, MTREX, NAAA, NANS, NEDD4L, NKX3-1,
NUDT9, NWD1, OR51E2, PABPC1L2A, PABPC1L2B, PAOX, PCNX4, PDE9A, PIGH, PLPP1, PLPP6, PNPLA7, PPP3CA, PRAC1, PRAC2, RAB3B, RABEP2, RDH11, RFPL2, RWDD2A, SEC22C, SLC25A30, SLC30A4, SLC45A3, SMCO4,
SORD, SPDEF, SPON2, STEAP1, STEAP2, SUOX, TCEA3, TEX56P, TIGD6, TMEM192, TMEM220, TMPRSS2, TRIM68, TRPM4, TRPM8, TRPV6, TSPAN1, TUT7, TXNDC16, TXNRD2, YIPF1, ZNF350, ZNF613, ZNF615, ZNF761

Gene set: SLC25A30-AS1
